monooxygenase activity
Sus scrofa, Gene Ontology annotations

Catalysis of the incorporation of one atom of molecular oxygen (O2) into the substrate and the reduction of the other atom of O2 to water.

Identifier: GO:0004497
Parent terms: is a oxidoreductase activity
Child terms with annotated genes: arachidonate monooxygenase activity (4); steroid hydroxylase activity (22); retinoic acid 4-hydroxylase activity (4); 3-demethoxyubiquinol 3-hydroxylase activity (1); oxidoreductase activity, acting on paired donors, with incorporation or reduction of molecular oxygen, NAD(P)H as one donor, and incorporation of one atom of oxygen (23); oxidoreductase activity, acting on paired donors, with incorporation or reduction of molecular oxygen, reduced flavin or flavoprotein as one donor, and incorporation of one atom of oxygen (56); oxidoreductase activity, acting on paired donors, with incorporation or reduction of molecular oxygen, reduced iron-sulfur protein as one donor, and incorporation of one atom of oxygen (6); oxidoreductase activity, acting on paired donors, with incorporation or reduction of molecular oxygen, reduced pteridine as one donor, and incorporation of one atom of oxygen (6); oxidoreductase activity, acting on paired donors, with incorporation or reduction of molecular oxygen, reduced ascorbate as one donor, and incorporation of one atom of oxygen (4); oxidoreductase activity, acting on paired donors, with incorporation or reduction of molecular oxygen, another compound as one donor, and incorporation of one atom of oxygen (9); deoxyhypusine monooxygenase activity (1); inositol oxygenase activity (1); all-trans retinoic acid 18-hydroxylase activity (1); secalciferol 1-monooxygenase activity (1)
Aspect: molecular function
Evidence codes: IBA biological aspect of ancestor; IEA electronic annotation; ISS sequence or structural similarity

Genes annotated directly (5):
- CYP26C1 (cytochrome P450 family 26 subfamily C member 1): enables, IEA; IBA
- FOXRED2 (FAD dependent oxidoreductase domain containing 2): enables, IBA
- CYP3A29 (cytochrome P450 family 3 subfamily A member 29): enables, IEA; ISS
- CYP26A1 (cytochrome P450 family 26 subfamily A member 1): enables, IEA; IBA
- CYP26B1 (cytochrome P450 family 26 subfamily B member 1): enables, IEA; IBA

Genes annotated directly: enables, IEA (87):
- CYP19A2 (cytochrome P450 19A2)
- DBH (dopamine beta-hydroxylase)
- CYP2J35 (cytochrome P450 family 2 subfamily J member 35)
- CYP4A90 (cytochrome P450 family 4 subfamily A member 90)
- CYP1A2 (cytochrome P450 family 1 subfamily A member 2)
- CYP2C293 (cytochrome P450 family 2 subfamily C member 293)
- LOC100739741 (cytochrome P450 2C23-like)
- CYP2F1 (cytochrome P450 family 2 subfamily F member 1)
- TPH2 (tryptophan hydroxylase 2)
- CYP1A1 (cytochrome P450 family 1 subfamily A member 1)
- LOC110259329 (cytochrome P450 4F3)
- CYP2C49 (cytochrome P450 family 2 subfamily C member 49)
- TH (tyrosine hydroxylase)
- A0A8W4FHR4
- MICAL1 (microtubule associated monooxygenase, calponin and LIM domain containing 1)
- CYP4A24 (cytochrome P450 family 4 subfamily A member 24)
- CYP2J34 (cytochrome P450 family 2 subfamily J member 34)
- TBXAS1 (thromboxane A synthase 1)
- MOXD1 (monooxygenase DBH like 1)
- CYP24A1 (cytochrome P450 family 24 subfamily A member 1)
- CYP11B1
- CYP11A1 (cytochrome P450 family 11 subfamily A member 1)
- CYP4F22 (cytochrome P450 family 4 subfamily F member 22)
- MOXD2 (monooxygenase DBH like 2)
- CYP46A1 (cytochrome P450 family 46 subfamily A member 1)
- CYP2C297 (cytochrome P450 family 2 subfamily C member 297)
- PTGIS (prostaglandin I2 synthase)
- FMO5 (flavin containing dimethylaniline monoxygenase 5)
- CYP3A227 (cytochrome P450 family 3 subfamily A member 227)
- LOC110261221 (cytochrome P450 2J2)
- CYP2R1 (cytochrome P450 family 2 subfamily R member 1)
- A0A5G2QCB1
- CYP2A19 (cytochrome P450 family 2 subfamily A member 19)
- LOC110255237 (cytochrome P450 4F3)
- JMJD7 (jumonji domain containing 7)
- CYP3A22 (cytochrome P450 family 3 subfamily A member 22)
- CYP4F55 (cytochrome P450, family 4, subfamily F, polypeptide 55)
- LOC102167481 (cytochrome P450 4F3-like)
- CYP2C33 (cytochrome P450 family 2 subfamily C member 33)
- A0A8W4FKI0
- CYP2D6 (cytochrome P450 family 2 subfamily D member 6)
- A0A8W4FH73
- CYP7B1 (cytochrome P450 family 7 subfamily B member 1)
- CYP1B1 (cytochrome P450 family 1 subfamily B member 1)
- CYP21A1 (cytochrome P450 family 21 subfamily A member 1)
- CYP4X1 (cytochrome P450 family 4 subfamily X member 1)
- FMO2 (flavin containing dimethylaniline monoxygenase 2)
- CYP20A1 (cytochrome P450 family 20 subfamily A member 1)
- CYP4A23 (cytochrome P450 family 4 subfamily A member 23)
- CYP2U1 (cytochrome P450 family 2 subfamily U member 1)
- CYP4F3
- CYP2J93 (cytochrome P450 family 2 subfamily J member 93)
- CYP17A1 (cytochrome P450 family 17 subfamily A member 1)
- PAH (phenylalanine hydroxylase)
- LOC110255311 (cytochrome P450 4A24-like)
- CYP8B1 (cytochrome P450 family 8 subfamily B member 1)
- CYP39A1 (cytochrome P450 family 39 subfamily A member 1)
- METTL1 (methyltransferase 1, tRNA methylguanosine)
- TPH1 (tryptophan hydroxylase 1)
- CYP2C42 (cytochrome P450 family 2 subfamily C member 42)
- CYP2B6B (cytochrome P450 family 2 subfamily B member 6B)
- CYP2W1 (cytochrome P450 family 2 subfamily W member 1)
- CYP4B1 (cytochrome P450 family 4 subfamily B member 1)
- CYP4A21 (cytochrome P450 family 4 subfamily A member 21)
- LOC100627093 (cytochrome P450 4X1)
- CYP51A1 (cytochrome P450 family 51 subfamily A member 1)
- CYP2S1 (cytochrome P450 family 2 subfamily S member 1)
- CYP2C301 (cytochrome P450 family 2 subfamily C member 301)
- CYP19A1 (cytochrome P450 family 19 subfamily A member 1)
- CYP2E1 (cytochrome P450 family 2 subfamily E member 1)
- LOC100739101 (cytochrome P450 4F3)
- F1S3X0
- LOC110259328 (cytochrome P450 4F2)
- CYP4V2 (cytochrome P450 family 4 subfamily V member 2)
- A0A8W4FII9
- COQ7 (coenzyme Q7, hydroxylase)
- FMO1 (flavin containing dimethylaniline monoxygenase 1)
- PAM (peptidylglycine alpha-amidating monooxygenase)
- LOC403333 (cytochrome P450 family 19 subfamily A member 1)
- COQ6 (coenzyme Q6, monooxygenase)
- CYP27A1 (cytochrome P450 family 27 subfamily A member 1)
- CYP7A1 (cytochrome P450 family 7 subfamily A member 1)
- CYP11B2 (cytochrome P450 family 11 subfamily B member 2)
- CYP2J33 (cytochrome P450 family 2 subfamily J member 33)
- CYP2G2 (cytochrome P450 family 2 subfamily G member 2)
- A0A286ZQC2
- FMO4 (flavin containing dimethylaniline monoxygenase 4)

Further genes annotated to more specific terms (28):
- MICAL2 (microtubule associated monooxygenase, calponin and LIM domain containing 2)
- NOS2 (nitric oxide synthase 2)
- MICAL3 (microtubule associated monooxygenase, calponin and LIM domain containing 3)
- HMOX2 (heme oxygenase 2)
- HMOX1 (heme oxygenase 1)
- FA2H (fatty acid 2-hydroxylase)
- NOS1 (nitric oxide synthase 1)
- AKR1C2 (putative aldo-keto reductase family 1 member C2)
- SQLE (squalene epoxidase)
- O19074
- AGMO (alkylglycerol monooxygenase)
- DOHH (deoxyhypusine hydroxylase)
- MIOX (myo-inositol oxygenase)
- TYRP1 (tyrosinase related protein 1)
- PCBD1 (pterin-4 alpha-carbinolamine dehydratase 1)
- NOS3 (nitric oxide synthase 3)
- MSMO1 (methylsterol monooxygenase 1)
- CMAH (cytidine monophospho-N-acetylneuraminic acid hydroxylase)
- FAXDC2 (fatty acid hydroxylase domain containing 2)
- TYR (tyrosinase)
- AKR1D1 (aldo-keto reductase family 1 member D1)
- AKR1C1 (aldo-keto reductase family 1, member C1)
- I3LIW4
- LOC100151788 (flavin-containing monooxygenase 5-like)
- AKR1C3 (aldo-keto reductase family 1 member C3)
- FMO3 (flavin containing dimethylaniline monoxygenase 3)
- CH25H (cholesterol 25-hydroxylase)
- KMO (kynurenine 3-monooxygenase)
